PMC10248560-tcr-12-05-1165.pdf-8-TP53 TP53
Homo sapiens, Enrichr library Rummagene transcription factors

Study: PMC10248560
Set type: gene sets mined from supplementary tables of open-access papers
Resource: https://rummagene.com/

Genes (11):
SYNE1, LAMA1, SPTA1, LRP1B, NFE2L2, DNAH5, TTN, MUC16, CSMD3, FAT3, PCLO
